negative regulation of reactive oxygen species metabolic process (GO:2000378)
Danio rerio, FishEnrichr library GO Biological Process GeneRIF Predicted zscore

Set type: genes predicted for the term from their co-expression with genes already linked to it

Genes (65):
aldh1l1, agt, eepd1, osr2, esr2b, ezra, ifih1, pllp, gcgra, dio1, abcc4, kcng4b, hnf1ba, myo1b, optn, esr2a, pgk1, clrn1, met, tfa, slc26a2, rbp4, sigirr, osbpl2b, slco1d1,
leg1.1, tfr2, klf9, foxa2, dio2, rhoua, f10, pgrmc1, apoba, leg1.2, fgf19, slc16a7, tm4sf5, cdo1, tmem234, tm4sf4, aldh7a1, onecutl, cldn15lb, igf1, shbg, igf2b, cyp27b1, ildr1b, sdc2,
furina, cyp3a65, apoa4b.1, cyp1a, fn1b, igfbp1a, gpx4a, hsd17b4, ar, angptl3, hamp, igfbp2a, ihha, sod1, elovl2
